GO term: enoyl-[acyl-carrier-protein] reductase (NADPH) activity
Species: Homo sapiens
Database: Gene Ontology annotations
Description: Catalysis of the reaction: a 2,3-saturated acyl-[ACP] + NADP+ = a (2E)-enoyl-[ACP] + H+ + NADPH.
Identifier: GO:0141148
Parent terms: is a enoyl-[acyl-carrier-protein] reductase [NAD(P)H] activity
Aspect: molecular function
Evidence codes: EXP inferred from experiment; IDA direct assay; IEA electronic annotation

Genes annotated directly (2):
- FASN (fatty acid synthase): enables, EXP PMID:26851298; IEA
- MECR (mitochondrial trans-2-enoyl-CoA reductase): enables, IDA PMID:12654921; IEA
